# ZNF485

Organism: Homo sapiens
Source: miEAA, miRTarBase mature

microRNAs (44):
hsa-miR-122-5p, hsa-miR-1289, hsa-miR-1303, hsa-miR-1304-3p, hsa-miR-1307-3p, hsa-miR-130a-5p, hsa-miR-1322, hsa-miR-143-5p, hsa-miR-1915-3p, hsa-miR-2276-3p, hsa-miR-23a-3p, hsa-miR-23b-3p, hsa-miR-23c, hsa-miR-31-3p, hsa-miR-3135b, hsa-miR-3198, hsa-miR-3652, hsa-miR-374c-3p, hsa-miR-378a-5p, hsa-miR-4284, hsa-miR-4294, hsa-miR-4309, hsa-miR-431-5p, hsa-miR-4423-5p, hsa-miR-4430,
hsa-miR-4534, hsa-miR-4638-5p, hsa-miR-4717-3p, hsa-miR-4726-3p, hsa-miR-4781-3p, hsa-miR-504-3p, hsa-miR-5693, hsa-miR-5698, hsa-miR-6499-3p, hsa-miR-6501-5p, hsa-miR-6514-5p, hsa-miR-6741-3p, hsa-miR-6764-5p, hsa-miR-6840-3p, hsa-miR-6890-3p, hsa-miR-744-3p, hsa-miR-7977, hsa-miR-8082, hsa-miR-924
